Term: SATB2-associated syndrome
Species: Homo sapiens
Database: DISEASES (Jensen lab), knowledge channel; confidence from 1 to 5
Description: A syndrome that has material basis in genetic changes that affect the SATB2 gene and that is characterized by mild to severe intellectual disability, a delayed or absent ability to speak, severe speech anomalies, abnormalities of the palate, teeth anomalies, behavioral issues with or without bone or brain anomalies, and onset before age 2.
Identifier: DOID:0060428
Synonyms: 2q32-q33 microdeletion syndrome; 2q32q33 microdeletion syndrome; chromosome 2q32-q33 deletion syndrome; Glass; Glass Syndrome; monosomy 2q32
Parent terms: is a chromosomal deletion syndrome; is a intellectual disability; is a Multiple Abnormalities

Genes annotated directly (1):
- SATB2 (SATB homeobox 2): confidence 5, MedlinePlus
